ether hydrolase activity
Drosophila melanogaster, Gene Ontology annotations

Catalysis of the hydrolysis of an ether bond, -O-.

Identifier: GO:0016803
Parent terms: is a hydrolase activity, acting on ether bonds
Child terms with annotated genes: epoxide hydrolase activity (4); leukotriene-A4 hydrolase activity (1); alkenylglycerophosphocholine hydrolase activity (1)
Aspect: molecular function
Evidence codes: IEA electronic annotation

Genes annotated directly (3):
- Jheh1 (Juvenile hormone epoxide hydrolase 1): enables, IEA
- Jheh2 (Juvenile hormone epoxide hydrolase 2): enables, IEA
- Jheh3 (Juvenile hormone epoxide hydrolase 3): enables, IEA

Further genes annotated to more specific terms (2):
CG10602, CG7582
